gastroschisis
Homo sapiens, Harmonizome dataset DISEASES Text-mining Gene-Disease Association Evidence Scores

OMIM mapping confirmed by DO. [SN]. (Human Disease Ontology, DOID_11044)

Set type: disease
Association: gene-disease associations from automated text-mining of biomedical literature
Measurement: association by text-mining

Genes (50):
AFP AEBP1 NME1 HOXB5 ACHE SULT1A3 INA SCRIB SULT1A4 NNAT RBP2 NCS1 GDA ACAP3 BMP1 LRG1 RGS5 OPRL1 IGLL5 LCT FTH1 FTL SYP SULT1E1 DSE
ALB BCHE CRP ARRB2 PER1 ADD1 SULT1A1 ARRB1 DHCR7 BEST1 CXCL8 SLC17A5 OR10K2 SFTPB WAPL GSTP1 GFAP HSPG2 PPT1 IRS2 ALPG ALPP ALPL GGT1 GSN
